Relations of Homo sapiens COPS6 in MSigDB transcription factor motif sets, through Pathway Commons

COPS6 has its expression controlled by MAZ; SP1.